# termination of RNA polymerase I transcription

Organism: Aspergillus nidulans FGSC A4
Source: Gene Ontology annotations
Aspect: biological process
Evidence codes: IBA biological aspect of ancestor; IEA electronic annotation

A transcription termination process that completes the production of a ribosomal RNA transcript. RNAP I termination requires binding of a terminator protein to specific sequences downstream of the transcription unit.

Genes annotated directly (1):
- ANIA_10970 (DNA-directed RNA polymerase I core subunit RPA12): involved in, IBA; IEA

Genes annotated directly: involved in, IEA (7):
- ANIA_02415 (DNA-directed RNA polymerase core subunit RPC40)
- ANIA_03933 (DNA-directed RNA polymerase I core subunit RPA135)
- ANIA_09102 (DNA-directed RNA polymerase I subunit RPA43)
- ANIA_11183 (DNA-directed RNA polymerase core subunit RPB10)
- ANIA_00192 (DNA-directed RNA polymerase core subunit RPB8)
- ANIA_06558 (DNA-directed RNA polymerase core subunit RPC19)
- ANIA_00752 (DNA-directed RNA polymerase core subunit RPB5)

Identifier: GO:0006363
Synonyms: RNA polymerase I transcription termination; transcription termination from Pol I promoter; transcription termination from RNA polymerase I promoter
Parent terms: is a DNA-templated transcription termination; part of transcription by RNA polymerase I
